Organism: Homo sapiens
Source: Enrichr library CellMarker 2024
Set type: marker genes of a cell type
Resource: http://bio-bigdata.hrbmu.edu.cn/CellMarker/

Genes (13):
NPM1, CD3D, IL7R, HMGA1, CD27, LEF1, SELL, HSP90AB1, FABP5, PTMA, NUCLEOLIN, HSPD1, CD4

Gene list: Naive T(Th0) Cell Peripheral Blood Human
